Set: L-lysine transmembrane transporter activity
Species: Homo sapiens
Database: Harmonizome dataset GO Molecular Function Annotations 2023
Description: Catalysis of the transfer of L-lysine from one side of a membrane to the other. L-lysine is 2,6-diaminohexanoic acid. (Gene Ontology, GO_0015189)
Link: http://amigo.geneontology.org/amigo/term/GO:0015189
Set type: molecular function
Association: gene-molecular function associations from curated gene annotations
Measurement: association by literature curation

Genes (9):
- SLC7A3 (solute carrier family 7 member 3)
- SLC66A1 (solute carrier family 66 member 1)
- SLC7A6 (solute carrier family 7 member 6)
- SLC7A2 (solute carrier family 7 member 2)
- SLC25A15 (solute carrier family 25 member 15)
- SLC25A2 (solute carrier family 25 member 2)
- SLC7A1 (solute carrier family 7 member 1)
- SLC25A29 (solute carrier family 25 member 29)
- SLC66A1LP (solute carrier family 66 member 1 like, pseudogene)
